Organism: Homo sapiens
Source: Probes & Drugs

Targets (4):
- HDAC1 (histone deacetylase 1): biochemical pActivity 6.6
- HDAC10 (histone deacetylase 10): biochemical pActivity 8.04
- HDAC2 (histone deacetylase 2): biochemical pActivity 6.39
- HDAC6 (histone deacetylase 6): biochemical pActivity 5.83

Compound: PD134228
